Organism: Homo sapiens
Source: Harmonizome dataset HMDB Metabolites of Enzymes
Set type: metabolite
Association: protein-metabolite associations by manual literature curation
Measurement: association by literature curation

Genes (77):
- ABCB4 (ATP binding cassette subfamily B member 4)
- APOA5 (apolipoprotein A5)
- ARFGAP1 (ARF GTPase activating protein 1)
- ATP10A (ATPase phospholipid transporting 10A (putative))
- ATP10B (ATPase phospholipid transporting 10B (putative))
- ATP10D (ATPase phospholipid transporting 10D (putative))
- ATP11A (ATPase phospholipid transporting 11A)
- ATP11B (ATPase phospholipid transporting 11B (putative))
- ATP11C (ATPase phospholipid transporting 11C (ATP11C blood group))
- ATP8A1 (ATPase phospholipid transporting 8A1)
- ATP8A2 (ATPase phospholipid transporting 8A2)
- ATP8B1 (ATPase phospholipid transporting 8B1)
- ATP8B2 (ATPase phospholipid transporting 8B2)
- ATP8B3 (ATPase phospholipid transporting 8B3)
- ATP8B4 (ATPase phospholipid transporting 8B4 (putative))
- ATP9A (ATPase phospholipid transporting 9A)
- BDH1 (3-hydroxybutyrate dehydrogenase 1)
- CEPT1 (choline/ethanolamine phosphotransferase 1)
- CHKA (choline kinase alpha)
- CHPT1 (choline phosphotransferase 1)
- CLC (Charcot-Leyden crystal galectin)
- LCAT (lecithin-cholesterol acyltransferase)
- LPCAT1 (lysophosphatidylcholine acyltransferase 1)
- LPCAT2 (lysophosphatidylcholine acyltransferase 2)
- LPCAT3 (lysophosphatidylcholine acyltransferase 3)
- LRAT (lecithin retinol acyltransferase)
- LYPLA1 (lysophospholipase 1)
- LYPLA2 (lysophospholipase 2)
- MOGAT2 (monoacylglycerol O-acyltransferase 2)
- PCTP (phosphatidylcholine transfer protein)
- PCYT1A (phosphate cytidylyltransferase 1A, choline)
- PCYT1B (phosphate cytidylyltransferase 1B, choline)
- PEBP1 (phosphatidylethanolamine binding protein 1)
- PEBP4 (phosphatidylethanolamine binding protein 4)
- PEMT (phosphatidylethanolamine N-methyltransferase)
- PITPNA (phosphatidylinositol transfer protein alpha)
- PITPNB (phosphatidylinositol transfer protein beta)
- PITPNM1 (phosphatidylinositol transfer protein membrane associated 1)
- PITPNM2 (phosphatidylinositol transfer protein membrane associated 2)
- PITPNM3 (PITPNM family member 3)
- PLA2G10 (phospholipase A2 group X)
- PLA2G12A (phospholipase A2 group XIIA)
- PLA2G12B (phospholipase A2 group XIIB)
- PLA2G15 (phospholipase A2 group XV)
- PLA2G1B (phospholipase A2 group IB)
- PLA2G2A (phospholipase A2 group IIA)
- PLA2G2C (phospholipase A2 group IIC)
- PLA2G2D (phospholipase A2 group IID)
- PLA2G2E (phospholipase A2 group IIE)
- PLA2G2F (phospholipase A2 group IIF)
- PLA2G3 (phospholipase A2 group III)
- PLA2G4A (phospholipase A2 group IVA)
- PLA2G4B (phospholipase A2 group IVB)
- PLA2G4C (phospholipase A2 group IVC)
- PLA2G4D (phospholipase A2 group IVD)
- PLA2G4E (phospholipase A2 group IVE)
- PLA2G4F (phospholipase A2 group IVF)
- PLA2G5 (phospholipase A2 group V)
- PLA2G6 (phospholipase A2 group VI)
- PLB1 (phospholipase B1)
- PLCD3 (phospholipase C delta 3)
- PLD1 (phospholipase D1)
- PLD2 (phospholipase D2)
- PLD3 (phospholipase D family member 3)
- PLD4 (phospholipase D family member 4)
- PLD6 (phospholipase D family member 6)
- PLSCR1 (phospholipid scramblase 1)
- PLSCR2 (phospholipid scramblase 2)
- PLSCR3 (phospholipid scramblase 3)
- PLSCR4 (phospholipid scramblase 4)
- PLSCR5 (phospholipid scramblase family member 5)
- PLTP (phospholipid transfer protein)
- PNPLA6 (patatin like domain 6, lysophospholipase)
- PTDSS1 (phosphatidylserine synthase 1)
- SCGB1A1 (secretoglobin family 1A member 1)
- SGMS1 (sphingomyelin synthase 1)
- SGMS2 (sphingomyelin synthase 2)

Set: PC(14:1(9Z)/22:6(4Z,7Z,10Z,13Z,16Z,19Z))
Link: http://www.hmdb.ca/metabolites/HMDB07925
